tripeptide aminopeptidase activity
Mus musculus, Gene Ontology annotations

Catalysis of the hydrolysis of a single N-terminal amino acid residue from a tripeptide.

Identifier: GO:0045148
Synonyms: aminotripeptidase activity; peptidase T
Parent terms: is a aminopeptidase activity; is a tripeptidase activity
Aspect: molecular function
Evidence codes: EXP inferred from experiment; IEA electronic annotation; ISO sequence orthology

Genes annotated directly (1):
- Lta4h (leukotriene A4 hydrolase): enables, EXP PMID:1881903; EXP PMID:20813919; IEA; ISO
